# KLF1 (KLF transcription factor 1)

Organism: Homo sapiens
Source: ChEA3 tissue library, skin
Content: genes co-expressed with the factor in samples of this tissue

Co-expressed genes (300):
PRMT1, NPM3, AHCY, ADISSP, LSM4, SNRPB, MRPS34, DHRS13, SLC25A39, ISOC2, RAC3, SLC33A2, MRPL12, SDF2L1, RELL2, YDJC, RLN2, ZMYND19, HDHD5, ERVMER34-1, CRYGC, MTFP1, SNRPA, TOMM40, NLE1,
THOP1, TNFRSF6B, PRELID1, PRSS44P, TMEM52, RNF126, PTGES2, SGTA, TRAF4, BAK1, DCAF15, RPS19BP1, LARGE2, CLPSL2, PPP1R14B, PUSL1, ZNF219, MRPS26, RTN4R, UBE2S, MYBL2, APEH, TEDC2, CPA2, MRPL4,
MAD2L2, DOLPP1, AAMP, WDR18, TIMM13, PKMYT1, FBL, BCL2L12, TMEM141, SENP3, ATP13A2, DCTPP1, EMD, ITLN2, RNF167, ALYREF, PHF5A, BAX, CDT1, DOHH, RPL27A, NUBP2, ATAD3A, TTLL12, GTF2H4,
PLEKHJ1, SLC38A5, PRSS21, DGKZ, FAU, ETV4, MZT2A, C1QBP, SLC25A1, TNFSF9, KLHDC3, DDN, RBM38, MIF, KATNB1, LYPLA2, CCNB1IP1, MLST8, SLC39A1, SLC37A4, OGDHL, ENTR1, ZNF296, RAB5IF, C19orf33,
TRIM28, MRPL37, RP11-423H2.1, PARD6A, ADRM1, CDCA5, COPE, CDCA4, PRR35, NXT1, PRSS42P, SIGMAR1, APRT, LRWD1, CARHSP1, GFER, TMUB1, WDR5, MPDU1, SCAND1, PRKCZ, DUSP9, SPINDOC, CD1D, MRPL11,
C2CD4C, ARMC6, S100A2, RASL11B, CYC1, AC004556.1, MVD, LSM7, RPL7A, APH1A, DUS3L, HDAC3, UBE2M, INO80E, KDF1, SSNA1, SERPINF2, MZT2B, ARHGEF16, NT5C, AC012314.1, AC012314.2, AC012314.3, AC012314.4, AC012314.5,
AC012314.6, CHLSN, ZNF205, N4BP3, H2AX, PRR7, TMEM160, TUFM, CCNO, CDIP1, ZNF787, ARRB2, XRCC3, ECSIT, RRP7A, PSMD3, TGM4, PEX10, NIPSNAP1, TRAF7, CTU2, DAZAP1, GRK6, EIF5A, HSPBP1,
RIMS4, RP11-216L13.21, TRABD, PPP5C, ZNHIT2, ENHO, FPGS, PDCD2L, MRPS2, METTL27, EI24, LKAAEAR1, RALY, RPLP0, RPS5, RPS6KA4, ARF5, SEPHS1, SRM, VSTM2L, CTB-60B18.23, THOC3, SDHAF1, CENPVL1, RP11-141O19.1,
POLD2, MAPKAPK3, SLC25A10, RHOD, NOC4L, LRRC61, PMF1, CBX2, PPAN, RCE1, NCLN, PES1, SLX9, GPR3, TUSC2, RPS28P7, DNPH1, TSEN54, ZBED10P, YBX2, PELP1, PRKAR1B, C1orf122, PRSS50, MSX2P1,
IL23A, CHST8, UQCRH, TMEM198, SCAMP5, VARS1, CBS, TRMT61A, SUV39H1, TSPAN17, ERI3, SNAI3, AURKB, ARL6IP4, ATP5F1D, NELFB, MTA2, E2F1, RNF151, GRWD1, TKT, PPP1CA, PF4, STRN4, KLRG2,
PFN1, UNG, RUVBL2, RPS21, PPIH, JPT1, MCM5, GTPBP6, PGAM5, DDT, ARFIP2, MANF, TBL3, MPV17L2, SF3A2, PPP1R35, DPH2, MRPL28, TRIP6, MED24, KRTCAP3, SLC45A3, MCAT, DYNC2I2, GET3,
DRD2, NSMF, ATG4D, TNNI3, MRPL41, HNRNPAB, LSR, TRMT1, PGAM1, TMEM183A, FBXL6, FDXR, RASSF7, GPX1, BIK, TMEM238, ADAT3, RP11-573D15.1, RPL13A, CDK16, STK16, MDFI, PTPA, ZIC3, RP1-302G2.5
